Organism: Rattus norvegicus
Source: Rat Genome Database disease ontology annotations
Evidence codes: ISO sequence orthology; ISS sequence or structural similarity

Genes annotated directly (3):
- Brca2 (BRCA2, DNA repair associated): ISO from ClinVar PMID:17688236
- Flg (filaggrin): ISO from ClinVar PMID:16444271; ISO PMID:16444271; ISO from CTD PMID:17417636 | susceptibility, ISO from OMIM
- Lbr (lamin B receptor): ISS from MouseDO

Disease: ichthyosis vulgaris
An ichthyosis that has material basis in heterozygous mutation in the filaggrin gene (FLG) on chromosome 1q21 and is characterized by dead skin cells accumulate in thick, dry scales on your skin's surface.
Identifier: DOID:1702
Synonyms: ichthyosis simplex; ichthyosis simplices
Parent terms: is a autosomal dominant disease; is a ichthyosis; is a Genetic Skin Diseases
